# spinocerebellar ataxia 27B

Organism: Danio rerio
Source: Alliance of Genome Resources disease annotations
Evidence codes: IEA electronic annotation

An autosomal dominant cerebellar ataxia that is characterized by the onset of gait and appendicular ataxia in adulthood, usually around age 55 (range 30 to late eighties) and has material basis in heterozygous GAA(n) trinucleotide repeat expansion in the FGF14 gene on chromosome 13q33.

Associated genes (1):
- fgf14 (fibroblast growth factor 14): implicated via orthology, IEA based on FGF14 (Hsa)

Identifier: DOID:0061137
Synonyms: SCA27B; spinocerebellar ataxia 27B, late-onset; spinocerebellar ataxia type 27B
Parent terms: is a autosomal dominant cerebellar ataxia
